Organism: Homo sapiens
Source: miEAA, HMDD precursor

microRNAs (14):
hsa-mir-15a, hsa-mir-485, hsa-mir-10a, hsa-mir-17, hsa-mir-367, hsa-mir-203a, hsa-mir-596, hsa-mir-106b, hsa-mir-383, hsa-let-7d, hsa-mir-135a-2, hsa-mir-135a-1, hsa-mir-29a, hsa-mir-10b

microRNA set: Ependymoma
